# G protein-coupled serotonin receptor activity

Organism: Xenopus tropicalis
Source: Gene Ontology annotations
Aspect: molecular function
Evidence codes: IBA biological aspect of ancestor; IEA electronic annotation

Combining with the biogenic amine serotonin and transmitting the signal across the membrane by activating an associated G-protein. Serotonin (5-hydroxytryptamine) is a neurotransmitter and hormone found in vertebrates and invertebrates.

Genes annotated directly: enables, IEA; IBA (6):
- htr1e (5-hydroxytryptamine (serotonin) receptor 1E, G protein-coupled)
- htr2b (5-hydroxytryptamine (serotonin) receptor 2B, G protein-coupled)
- htr2c (5-hydroxytryptamine (serotonin) receptor 2C, G protein-coupled)
- htr1f (5-hydroxytryptamine (serotonin) receptor 1F, G protein-coupled)
- htr2a (5-hydroxytryptamine (serotonin) receptor 2A, G protein-coupled)
- htr6 (5-hydroxytryptamine (serotonin) receptor 6, G protein-coupled)

Genes annotated directly: enables, IEA (7):
htr5a, htr7l, htr1a, htr1d, htr7, htr4, htr1b

Genes annotated directly: enables, IBA (5):
- LOC100489755 (adenosine receptor A2b-like)
- LOC100494476 (rhodopsin, GQ-coupled a)
- LOC100496115 (trace amine-associated receptor 1)
- LOC100497949 (trace amine-associated receptor 4)
- zng1a (Zn regulated GTPase metalloprotein activator 1A)

Identifier: GO:0004993
Synonyms: 5-HT receptor; 5-hydroxytryptamine receptor; G protein coupled serotonin receptor activity; G-protein coupled serotonin receptor activity
Parent terms: is a G protein-coupled amine receptor activity
Child terms with annotated genes: Gi/o-coupled serotonin receptor activity (2)
